Gene list: GOBP_EMBRYONIC_EYE_MORPHOGENESIS
Species: Homo sapiens
Database: MSigDB 2026.2.Hs, GO biological process
Description: embryonic eye morphogenesis
Exact source: GO:0048048

Members (25):
- ALDH1A3 (aldehyde dehydrogenase 1 family member A3)
- EFEMP1 (EGF-like fibulin extracellular matrix protein 1)
- FBN1 (fibrillin 1)
- FBN2 (fibrillin 2)
- FOXF2 (forkhead box F2)
- FOXL2 (forkhead box L2)
- FZD5 (frizzled class receptor 5)
- HIPK1 (homeodomain interacting protein kinase 1)
- HIPK2 (homeodomain interacting protein kinase 2)
- KDM2B (lysine demethylase 2B)
- MFAP2 (microfibril associated protein 2)
- MFAP5 (microfibril associated protein 5)
- PAX2 (paired box 2)
- PHACTR4 (phosphatase and actin regulator 4)
- PROX1 (prospero homeobox 1)
- RARG (retinoic acid receptor gamma)
- SIX3 (SIX homeobox 3)
- SOX11 (SRY-box transcription factor 11)
- STRA6 (signaling receptor and transporter of retinol STRA6)
- TBX2 (T-box transcription factor 2)
- TFAP2A (transcription factor AP-2 alpha)
- TH (tyrosine hydroxylase)
- TWIST1 (twist family bHLH transcription factor 1)
- WNT16 (Wnt family member 16)
- WNT5A (Wnt family member 5A)
